Organism: Mus musculus
Source: TFLink, small- and large-scale evidence (part 3 of 3)

Targets, continued:
Rac1, Rac3, Racgap1, Rack1, Rad1, Rad17, Rad21, Rad23a, Rad23b, Rad50, Rad51, Rad51ap1, Rad51ap2, Rad51b, Rad51c, Rad51d, Rad52, Rad54l2, Rad9a, Rad9b, Rae1, Rai1, Rai14, Ralb, Ralbp1,
Ralgapa2, Ralgapb, Ralgds, Ralgps1, Raly, Ramac, Ramacl, Ramp1, Ramp2, Ran, Ranbp1, Ranbp10, Ranbp2, Ranbp3, Ranbp6, Rangap1, Rap1b, Rap1gap, Rap1gap2, Rap1gds1, Rap2a, Rap2c, Rapgef1, Rapgef2, Rapgef3,
Rapgef6, Raph1, Rara, Rarb, Rarg, Rars1, Rars2, Rasa1, Rasa2, Rasal1, Rasal2, Rasd1, Rasd2, Rasgef1a, Rasgef1b, Rasgrf2, Rasgrp2, Rasl11b, Rasl2-9, Rassf1, Rassf2, Rassf3, Rassf4, Rassf5, Rassf6,
Rassf7, Rassf8, Raver1, Raver2, Rax, Rb1, Rb1cc1, Rbak, Rbbp4, Rbbp5, Rbbp6, Rbbp7, Rbck1, Rbfa, Rbfox2, Rbis, Rbks, Rbl1, Rbm10, Rbm12, Rbm12b2, Rbm14, Rbm15, Rbm17, Rbm18,
Rbm19, Rbm20, Rbm22, Rbm25, Rbm26, Rbm27, Rbm33, Rbm34, Rbm38, Rbm39, Rbm41, Rbm42, Rbm43, Rbm45, Rbm48, Rbm4b, Rbm6, Rbm7, Rbm8a, Rbmxl1, Rbp4, Rbpj, Rbpms, Rbpms2, Rbsn,
Rbx1, Rc3h1, Rc3h2, Rcan1, Rcan3, Rcbtb1, Rcbtb2, Rcc1, Rcc1l, Rcc2, Rccd1, Rce1, Rchy1, Rcl1, Rcor1, Rcor2, Rcor3, Rdh10, Rdh13, Rdh5, Rdm1, Rec8, Recql, Recql4, Recql5,
Reep4, Reep5, Reep6, Relb, Relch, Rell1, Reln, Rem1, Renbp, Repin1, Reps1, Rer1, Rere, Resf1, Rest, Retreg2, Retreg3, Retsat, Rev1, Rex1bd, Rexo1, Rexo2, Rexo4, Rexo5, Rfc1,
Rfc2, Rfc3, Rfc4, Rfc5, Rfesd, Rffl, Rfk, Rflna, Rflnb, Rftn1, Rfwd3, Rfx1, Rfx2, Rfx3, Rfxank, Rfxap, Rgcc, Rgl1, Rgl2, Rgma, Rgmb, Rgp1, Rgs1, Rgs12, Rgs16,
Rgs18, Rgs19, Rgs20, Rgs3, Rhbdd1, Rhbdd2, Rhbdd3, Rhbdf1, Rhbdl3, Rheb, Rhebl1, Rhno1, Rhoa, Rhob, Rhobtb1, Rhobtb2, Rhoc, Rhod, Rhof, Rhoh, Rhot1, Rhpn1, Rhpn2, Ribc1, Ric1,
Ric3, Ric8a, Rictor, Rida, Rif1, Rilpl1, Rilpl2, Rimkla, Rimklb, Rims2, Rims3, Rin1, Ring1, Rint1, Riok2, Riok3, Riox1, Riox2, Ripk1, Ripk2, Ripk4, Ripor1, Ripply3, Rita1, Rlf,
Rlim, Rmdn1, Rmdn3, Rmi1, Rmnd1, Rmnd5a, Rmnd5b, Rmp64, Rnase4, Rnaseh1, Rnaseh2a, Rnaseh2b, Rnasek, Rnd1, Rnd2, Rnf10, Rnf11, Rnf111, Rnf113a2, Rnf114, Rnf115, Rnf121, Rnf123, Rnf125, Rnf126,
Rnf128, Rnf13, Rnf130, Rnf139, Rnf14, Rnf141, Rnf145, Rnf146, Rnf149, Rnf157, Rnf166, Rnf167, Rnf168, Rnf169, Rnf17, Rnf170, Rnf181, Rnf182, Rnf185, Rnf187, Rnf19b, Rnf2, Rnf20, Rnf207, Rnf213,
Rnf214, Rnf216, Rnf220, Rnf227, Rnf24, Rnf26, Rnf31, Rnf32, Rnf34, Rnf38, Rnf4, Rnf40, Rnf41, Rnf44, Rnf5, Rnf6, Rnf7, Rnf8, Rnft1, Rnft2, Rngtt, Rnpc3, Rnpep, Rnpepl1, Rnps1,
Ro60, Rock1, Rock2, Rom1, Romo1, Ropn1l, Ror1, Ror2, Rora, Rorb, Rpa1, Rpa3, Rpain, Rpap1, Rpap2, Rpe, Rpf1, Rpf2, Rpgr, Rpgrip1l, Rph3a, Rpia, Rpl10, Rpl10a, Rpl10l,
Rpl11, Rpl12, Rpl13, Rpl13a, Rpl14, Rpl15, Rpl18, Rpl18a, Rpl19, Rpl21, Rpl22, Rpl22l1, Rpl23, Rpl24, Rpl26, Rpl27, Rpl27a, Rpl28, Rpl29, Rpl3, Rpl30, Rpl31, Rpl32, Rpl34, Rpl35,
Rpl35a, Rpl36, Rpl36a, Rpl37, Rpl37a, Rpl38, Rpl39, Rpl41, Rpl5, Rpl7, Rpl7a, Rpl7l1, Rpl8, Rpl9, Rplp0, Rplp1, Rplp2, Rpn2, Rpp14, Rpp25, Rpp25l, Rpp38, Rprd1a, Rprd1b, Rprd2,
Rps10, Rps11, Rps12, Rps14, Rps15, Rps15a, Rps16, Rps17, Rps18, Rps19, Rps19bp1, Rps2, Rps20, Rps21, Rps23, Rps23rg1, Rps25, Rps26, Rps27, Rps27a, Rps27l, Rps28, Rps29, Rps3, Rps3a1,
Rps5, Rps6, Rps6ka1, Rps6ka2, Rps6ka3, Rps6ka5, Rps6ka6, Rps6kb1, Rps6kb2, Rps6kc1, Rps7, Rps8, Rps9, Rpsa, Rptor, Rpusd1, Rpusd2, Rpusd3, Rpusd4, Rrad, Rraga, Rragb, Rragc, Rragd, Rras,
Rras2, Rrbp1, Rreb1, Rrm1, Rrm2, Rrm2b, Rrn3, Rrp1, Rrp15, Rrp1b, Rrp36, Rrp7a, Rrp8, Rrp9, Rrs1, Rsad1, Rsbn1, Rsbn1l, Rsf1, Rsl1d1, Rsl24d1, Rsph3b, Rsph6a, Rspo1, Rspo4,
Rspry1, Rsrc1, Rsrc2, Rsrp1, Rsu1, Rtca, Rtcb, Rtel1, Rtf1, Rtf2, Rtkn2, Rtn2, Rtn3, Rtn4, Rtn4ip1, Rtn4r, Rubcn, Rufy3, Rundc1, Rundc3a, Runx1t1, Rusc1, Rusc2, Ruvbl2, Rwdd1,
Rwdd2a, Rwdd2b, Rwdd3, Rwdd4a, Rxrb, Rxylt1, Rybp, S100a1, S100a11, S100a13, S100a6, S100pbp, Saal1, Sac3d1, Sack1d, Sack1f, Sack1g, Sack1h, Sacm1l, Sacs, Sae1, Safb, Safb2, Sall4, Samd1,
Samd15, Samd8, Samhd1, Samm50, Samtor, Sanbr, Sap30, Sap30bp, Sap30l, Sapcd2, Sar1a, Sar1b, Saraf, Sarm1, Sarnp, Sars1, Sars2, Sart1, Sart3, Sash1, Sass6, Sat1, Satb2, Sav1, Saxo2,
Saxo6, Saysd1, Sbds, Sbf1, Sbf2, Sbk1, Sbno1, Sbno2, Sc5d, Scaf1, Scaf11, Scaf4, Scaf8, Scai, Scamp2, Scamp3, Scamp4, Scamp5, Scand1, Scap, Scara5, Scarb1, Scarb2, Sccpdh, Scfd1,
Scfd2, Scg3, Scgb1c1, Schip1, Sclt1, Scmh1, Scn1b, Scn3b, Scn5a, Scn8a, Scnm1, Scnn1a, Sco1, Sco2, Scoc, Scp2, Scpep1, Scrib, Scrn1, Scrn3, Scrt1, Scube1, Scube3, Scyl1, Scyl2,
Sdad1, Sdc1, Sdc3, Sdc4, Sdcbp, Sdccag8, Sde2, Sdf2, Sdf2l1, Sdf4, Sdha, Sdhaf2, Sdhaf3, Sdhaf4, Sdhb, Sdhc, Sdhd, Sdk1, Sdr39u1, Sec11a, Sec11c, Sec13, Sec14l1, Sec14l4, Sec14l5,
Sec16a, Sec22a, Sec22c, Sec23a, Sec23b, Sec23ip, Sec24a, Sec24b, Sec24c, Sec24d, Sec31a, Sec61a1, Sec61a2, Sec61b, Sec61g, Sec62, Sec63, Secisbp2, Secisbp2l, Seh1l, Sel1l, Selenof, Selenoh, Selenoi, Selenok,
Selenom, Selenop, Selenot, Selenow, Sem1, Sema3f, Sema4b, Sema4d, Sema4g, Sema6b, Sema6c, Sema6d, Sema7a, Senp1, Senp2, Senp3, Senp5, Senp7, Senp8, Sepsecs, Septin1, Septin10, Septin11, Septin2, Septin5,
Septin6, Septin8, Septin9, Serac1, Serbp1, Serf1, Serf2, Sergef, Serinc1, Serinc3, Serinc4, Serinc5, Serp1, Serpinb6a, Serpinb9, Serpine1, Serpine2, Serpini1, Sertad1, Sertad2, Sertad3, Sertad4, Sesn1, Sesn2, Sestd1,
Set, Setd1a, Setd2, Setd3, Setd5, Setd6, Setd7, Setmar, Setx, Sez6l2, Sf1, Sf3a1, Sf3a2, Sf3a3, Sf3b1, Sf3b2, Sf3b3, Sf3b4, Sf3b6, Sfi1, Sfmbt1, Sfmbt2, Sfpq, Sfr1, Sfrp1,
Sfswap, Sft2d1, Sft2d2, Sfxn2, Sfxn4, Sfxn5, Sgce, Sgf29, Sgip1, Sgk1, Sgk3, Sgms1, Sgo1, Sgo2, Sgpl1, Sgpp1, Sgsm1, Sgsm2, Sgsm3, Sgta, Sgtb, Sh2b1, Sh2b2, Sh2b3, Sh2d3c,
Sh2d5, Sh3bgrl2, Sh3bgrl3, Sh3bp1, Sh3bp2, Sh3bp4, Sh3bp5l, Sh3gl1, Sh3gl3, Sh3glb1, Sh3glb2, Sh3kbp1, Sh3pxd2a, Sh3rf1, Sh3rf3, Sh3tc1, Shank1, Sharpin, Shb, Shc1, Shcbp1l, Shf, Shfl, Shisa2, Shisa4,
Shisa5, Shisa6, Shisa7, Shisal2a, Shkbp1, Shld1, Shld2, Shmt1, Shmt2, Shpk, Shprh, Shq1, Shroom3, Siae, Siah1a, Siah1b, Sidt2, Sigirr, Sigmar1, Sik1, Sik2, Sik3, Sike1, Sil1, Sim1,
Sim2, Sin3a, Sin3b, Sipa1l3, Sir2l1, Siral2, Sirpa, Sirt1, Sirt2, Sirt3, Sirt4, Sirt6, Sirt7, Siva1, Six5, Six6, Ska1, Ska2, Ska3, Skap1, Skap2, Ski, Skic2, Skic8, Skil,
Skor1, Skp2, Slain1, Slain2, Slamf8, Slamf9, Slbp, Slc10a6, Slc10a7, Slc11a1, Slc11a2, Slc12a2, Slc12a5, Slc12a6, Slc12a7, Slc12a8, Slc12a9, Slc13a2, Slc15a4, Slc16a1, Slc16a10, Slc16a13, Slc16a14, Slc16a3, Slc16a6,
Slc16a9, Slc17a5, Slc17a9, Slc18a1, Slc19a2, Slc1a1, Slc1a2, Slc1a5, Slc1a6, Slc20a1, Slc22a21, Slc22a23, Slc22a5, Slc23a4, Slc24a2, Slc24a4, Slc25a11, Slc25a12, Slc25a13, Slc25a14, Slc25a15, Slc25a16, Slc25a17, Slc25a19, Slc25a20,
Slc25a23, Slc25a26, Slc25a27, Slc25a28, Slc25a29, Slc25a3, Slc25a31, Slc25a32, Slc25a33, Slc25a35, Slc25a36, Slc25a39, Slc25a4, Slc25a40, Slc25a44, Slc25a51, Slc25a53, Slc26a2, Slc26a6, Slc27a3, Slc27a4, Slc29a1, Slc29a2, Slc29a3, Slc29a4,
Slc2a1, Slc2a3, Slc2a4, Slc2a5, Slc2a8, Slc30a1, Slc30a10, Slc30a2, Slc30a3, Slc30a4, Slc30a5, Slc30a6, Slc30a7, Slc30a9, Slc31a1, Slc31a2, Slc32a1, Slc33a1, Slc33a2, Slc35a1, Slc35a2, Slc35a4, Slc35a5, Slc35b1, Slc35b2,
Slc35b3, Slc35c1, Slc35e1, Slc35e2, Slc35e3, Slc35f5, Slc35f6, Slc35g1, Slc35h1, Slc36a1, Slc36a4, Slc37a2, Slc37a3, Slc38a1, Slc38a10, Slc38a12, Slc38a2, Slc38a3, Slc38a6, Slc38a9, Slc39a1, Slc39a10, Slc39a13, Slc39a14, Slc39a3,
Slc39a6, Slc39a7, Slc39a9, Slc3a2, Slc41a1, Slc41a2, Slc41a3, Slc43a1, Slc43a2, Slc44a1, Slc44a3, Slc45a3, Slc45a4, Slc46a1, Slc46a3, Slc48a1, Slc49a4, Slc4a11, Slc4a1ap, Slc4a2, Slc4a3, Slc4a5, Slc4a7, Slc51a, Slc52a2,
Slc5a11, Slc5a3, Slc5a6, Slc60a2a, Slc60a2b, Slc61a1, Slc66a1, Slc66a2, Slc66a3, Slc67a2, Slc68a2, Slc6a15, Slc6a16, Slc6a17, Slc6a6, Slc6a9, Slc71a2, Slc72a1, Slc75a1, Slc7a1, Slc7a2, Slc7a5, Slc7a6, Slc7a7, Slc8a3,
Slc8b1, Slc9a1, Slc9a2, Slc9a5, Slc9a8, Slc9d1, Slco2a1, Slco4a1, Slco4c1, Slf2, Slirp, Slk, Slmap, Sltm, Slu7, Slx1b, Slx4, Slx4ip, Slx9, Smad1, Smad2, Smad3, Smad4, Smad5, Smad6,
Smad7, Smap1, Smap2, Smarca4, Smarca5, Smarcad1, Smarcal1, Smarcb1, Smarcc1, Smarcd1, Smarcd3, Smarce1, Smc1a, Smc2, Smc3, Smc4, Smc5, Smchd1, Smcr8, Smdt1, Smg1, Smg5, Smg6, Smg7, Smg8,
Smg9, Smim10l1, Smim11, Smim12, Smim14, Smim20, Smim29, Smim30, Smim33, Smim40, Smim7, Smim8, Smn1, Smndc1, Smoc1, Smox, Smpd1, Smpd2, Smpd3, Smpd4, Smpdl3a, Sms, Smtn, Smu1, Smurf2,
Smyd2, Smyd3, Smyd4, Smyd5, Snai1, Snai3, Snap23, Snap29, Snap47, Snap91, Snapc1, Snapc3, Snapc4, Snapc5, Snapin, Snd1, Snf8, Snhg16, Snip1, Snn, Snrk, Snrnp200, Snrnp25, Snrnp27, Snrnp35,
Snrnp40, Snrnp48, Snrnp70, Snrpa, Snrpa1, Snrpb, Snrpb2, Snrpc, Snrpd1, Snrpd2, Snrpd3, Snrpe, Snrpf, Snrpg, Sntb1, Sntb2, Snu13, Snupn, Snw1, Snx1, Snx11, Snx12, Snx13, Snx14, Snx15,
Snx16, Snx17, Snx18, Snx2, Snx20, Snx21, Snx24, Snx25, Snx27, Snx29, Snx3, Snx32, Snx4, Snx5, Snx8, Soat1, Sobp, Socs1, Socs2, Socs3, Socs4, Socs5, Socs7, Sod1, Sod2,
Son, Sorbs3, Sorcs3, Sord, Sort1, Sos1, Sowahb, Sowahc, Sox11, Sox12, Sox15, Sox17, Sox30, Sox4, Sox6, Sox7, Sox8, Sp1, Sp2, Sp3, Sp4, Spa17, Spaca6, Spaca9, Spag1,
Spag4, Spag5, Spag9, Spart, Spast, Spata1, Spata13, Spata17, Spata2, Spata24, Spata31d1b, Spata33, Spata6l, Spata7, Spats1, Spats2, Spats2l, Spc24, Spc25, Spcs1, Spcs2, Spcs3, Spdl1, Spdye4b, Specc1,
Specc1l, Speg, Spg11, Spg21, Spg7, Sphk1, Sphk2, Spi1, Spic, Spice1, Spidr, Spindoc, Spink10, Spint1, Spire2, Spmip7, Spns1, Spns2, Spo11, Spop, Spopl, Spout1, Sppl2b, Sppl3, Spr,
Spred1, Spred2, Spred3, Spring1, Sprtn, Spry1, Spry2, Spry4, Spryd3, Spryd4, Spryd7, Spsb1, Spsb2, Spsb3, Sptan1, Sptb, Sptbn1, Sptbn4, Sptlc1, Sptlc2, Sptssa, Spty2d1, Sqle, Sra1, Srbd1,
Src, Srcap, Srcin1, Srd5a1, Srd5a3, Srebf1, Srebf2, Srek1ip1, Srf, Srfbp1, Srgap1, Srgap2, Sri, Srl, Srm, Srms, Srp14, Srp19, Srp68, Srp9, Srpk1, Srpk2, Srpra, Srr, Srrd,
Srrm1, Srrm2, Srrm3, Srrt, Srsf1, Srsf10, Srsf11, Srsf2, Srsf3, Srsf5, Srsf6, Srsf7, Srsf9, Srxn1, Ss18, Ss18l1, Ss18l2, Ssb, Ssbp1, Ssbp2, Ssbp4, Ssc4d, Ssh1, Ssh2, Ssh3,
Ssmem1, Ssna1, Sspo, Ssr1, Ssr2, Ssr3, Ssr4, Ssrp1, Sstr2, Sstr5, Ssu72, Ssx2ip, St13, St3gal2, St3gal3, St3gal4, St3gal5, St6gal1, St6gal2, St6galnac2, St6galnac4, St6galnac6, St7l, St8sia2, St8sia3,
St8sia4, St8sia6, Stac2, Stag1, Stag3, Stam, Stam2, Stambp, Stambpl1, Stard3, Stard3nl, Stard5, Stard6, Stard7, Stard9, Stat3, Stat5a, Stat5b, Stat6, Stau1, Steap3, Stil, Stim1, Stim2, Stip1,
Stk11, Stk11ip, Stk16, Stk17b, Stk3, Stk31, Stk32c, Stk38, Stk38l, Stk39, Stk4, Stk40, Stkld1, Stmn1, Stn1, Stom, Stoml1, Stoml2, Ston1, Ston2, Stpg2, Stpg4, Strada, Stradb, Strap,
Strbp, Strip1, Strip2, Strn3, Strn4, Stt3b, Stx11, Stx12, Stx16, Stx17, Stx1a, Stx2, Stx3, Stx4a, Stx5a, Stx6, Stx7, Stx8, Stxbp1, Stxbp2, Stxbp3, Stxbp4, Stxbp5, Stxbp5l, Stxbp6,
Styx, Styxl1, Sub1, Sucla2, Suds3, Sufu, Sugct, Sugp1, Sugp2, Sugt1, Sulf1, Sulf2, Sult6b1, Sumf1, Sumf2, Sumo1, Sumo2, Sumo3, Sun1, Sun2, Suox, Supt16, Supt20, Supt3, Supt4a,
Supt7l, Supv3l1, Surf1, Surf2, Surf4, Surf6, Susd1, Susd3, Susd4, Susd6, Suv39h1, Suv39h2, Suz12, Sv2c, Svbp, Svil, Svip, Svop, Swap70, Swi5, Swt1, Syce1, Sycp1, Syde2, Syf2,
Sympk, Syn1, Sync, Syncrip, Syndig1, Syndig1l, Syne3, Syngr1, Syngr4, Synj1, Synpo, Synrg, Syp, Sypl1, Sypl2, Sys1, Syt1, Syt14, Syt2, Syt5, Syt7, Syt9, Syvn1, Szrd1, Szt2,
Tab1, Tab2, Tab3, Tacc1, Tacc3, Taco1, Tada1, Tada2a, Tada2b, Tada3, Taf1, Taf10, Taf11, Taf12, Taf13, Taf1a, Taf1c, Taf1d, Taf3, Taf4, Taf4b, Taf5, Taf5l, Taf6, Taf6l,
Taf7, Taf7l, Taf8, Taf9, Tafa4, Tafa5, Tagln2, Tal1, Taldo1, Tamm41, Tanc1, Tanc2, Tango2, Tango6, Taok1, Taok2, Taok3, Tap1, Tapt1, Tarbp1, Tarbp2, Tardbp, Tars1, Tars3, Tas1r1,
Tasor, Tasor2, Tasp1, Tatdn1, Tatdn2, Tatdn3, Tax1bp1, Tax1bp3, Tbc1d1, Tbc1d10a, Tbc1d10b, Tbc1d10c, Tbc1d12, Tbc1d13, Tbc1d14, Tbc1d15, Tbc1d17, Tbc1d2, Tbc1d20, Tbc1d22a, Tbc1d22b, Tbc1d23, Tbc1d24, Tbc1d25, Tbc1d31,
Tbc1d32, Tbc1d5, Tbc1d7, Tbc1d9, Tbc1d9b, Tbca, Tbcc, Tbccd1, Tbcd, Tbce, Tbcel, Tbck, Tbk1, Tbl1x, Tbl1xr1, Tbl2, Tbl3, Tbp, Tbpl1, Tbrg1, Tbrg4, Tbx3, Tbx5, Tbxas1, Tc2n,
Tcaf1, Tcaf2, Tcaim, Tcea1, Tcea2, Tcea3, Tceal8, Tceanc, Tceanc2, Tcerg1, Tcerg1l, Tcf12, Tcf15, Tcf19, Tcf25, Tcf3, Tcf4, Tcf7, Tcf7l2, Tcfl5, Tchp, Tcirg1, Tcl1, Tcn2, Tcof1,
Tcp1, Tcp11l2, Tcta, Tcte2, Tctn1, Tdh, Tdp1, Tdp2, Tdrd1, Tdrd3, Tdrd5, Tdrd7, Tdrp, Tead2, Tead3, Tec, Tecpr1, Tecpr2, Tecr, Tedc1, Tedc2, Teddm2, Tef, Tefm, Tekt1,
Telo2, Ten1, Tenm2, Tenm3, Tent2, Tent4a, Tent4b, Tent5a, Tent5b, Tent5c, Tep1, Tepsin, Terf1, Terf2, Terf2ip, Tes, Tesc, Tesk1, Tesk2, Tet2, Tet3, Tex10, Tex14, Tex15, Tex19.1,
Tex2, Tex261, Tex30, Tfam, Tfap2c, Tfap4, Tfb1m, Tfb2m, Tfcp2, Tfdp2, Tfe3, Tfeb, Tfg, Tfip11, Tfpt, Tfrc, Tgds, Tgfa, Tgfb1, Tgfbr1, Tgfbr3, Tgfbrap1, Tgif1, Tgif2, Tgs1,
Thada, Thap1, Thap11, Thap12, Thap2, Thap3, Thap7, Thbd, Thbs1, Them4, Them6, Thg1l, Thnsl1, Thoc1, Thoc2l, Thoc3, Thoc6, Thop1, Thpo, Thra, Thrap3, Thtpa, Thumpd1, Thumpd2, Thumpd3,
Tia1, Tial1, Ticam1, Ticam2, Ticrr, Tifa, Tigar, Tigd5, Timcc, Timeless, Timm10, Timm10b, Timm13, Timm17a, Timm21, Timm22, Timm23, Timm44, Timm50, Timm8b, Timm9, Timmdc1, Timp2, Tinf2, Tiparp,
Tiprl, Tjp1, Tjp2, Tjp3, Tk1, Tk2, Tkt, Tlcd1, Tlcd2, Tlcd3a, Tle1, Tle3, Tle4, Tle5, Tle6, Tlk1, Tlk2, Tln1, Tlnrd1, Tlr4, Tlr6, Tm2d2, Tm2d3, Tm7sf2, Tm9sf1,
Tm9sf2, Tm9sf3, Tm9sf4, Tma16, Tmbim1, Tmbim4, Tmbim6, Tmc6, Tmcc1, Tmco1, Tmco6, Tmed1, Tmed10, Tmed2, Tmed3, Tmed4, Tmed5, Tmed7, Tmed8, Tmed9, Tmeff1, Tmeff2, Tmem101, Tmem102, Tmem106b,
Tmem106c, Tmem107, Tmem108, Tmem109, Tmem11, Tmem115, Tmem116, Tmem120a, Tmem120b, Tmem123, Tmem125, Tmem126a, Tmem126b, Tmem127, Tmem128, Tmem129, Tmem130, Tmem131, Tmem131l, Tmem132a, Tmem132e, Tmem135, Tmem138, Tmem140, Tmem141,
Tmem143, Tmem144, Tmem147, Tmem14a, Tmem14c, Tmem150a, Tmem151a, Tmem160, Tmem161a, Tmem161b, Tmem164, Tmem165, Tmem167, Tmem167b, Tmem168, Tmem169, Tmem170, Tmem170b, Tmem175, Tmem177, Tmem178b, Tmem179, Tmem179b, Tmem183a, Tmem184b,
Tmem184c, Tmem186, Tmem19, Tmem192, Tmem198, Tmem198b, Tmem200c, Tmem201, Tmem203, Tmem205, Tmem208, Tmem209, Tmem216, Tmem217, Tmem217b, Tmem218, Tmem219, Tmem221, Tmem222, Tmem223, Tmem229b, Tmem230, Tmem234, Tmem237, Tmem240,
Tmem242, Tmem243, Tmem245, Tmem248, Tmem256, Tmem258, Tmem260, Tmem263, Tmem266, Tmem267, Tmem268, Tmem273, Tmem33, Tmem35b, Tmem38a, Tmem38b, Tmem39a, Tmem39b, Tmem41a, Tmem41b, Tmem42, Tmem43, Tmem50a, Tmem50b, Tmem53,
Tmem59, Tmem60, Tmem62, Tmem63a, Tmem63b, Tmem63c, Tmem64, Tmem65, Tmem67, Tmem68, Tmem70, Tmem79, Tmem80, Tmem86a, Tmem87a, Tmem87b, Tmem88, Tmem94, Tmem97, Tmem9b, Tmf1, Tmie, Tmigd3, Tmod3, Tmppe,
Tmsb10, Tmtc1, Tmtc2, Tmtc3, Tmtc4, Tmub1, Tmub2, Tmx1, Tmx2, Tmx3, Tmx4, Tnf, Tnfaip1, Tnfaip2, Tnfaip3, Tnfaip8l1, Tnfrsf13b, Tnfrsf19, Tnfrsf22, Tnfrsf9, Tnfsf12, Tnfsf9, Tnfsfm13, Tnip1, Tnip2,
Tnk1, Tnk2, Tnks, Tnks2, Tnpo1, Tnpo2, Tnpo3, Tnrc18, Tnrc6b, Tnrc6c, Tob1, Tob2, Toe1, Togaram1, Tollip, Tom1, Tom1l2, Tomm20, Tomm22, Tomm34, Tomm40, Tomm40l, Tomm5, Tomm6, Tomm7,
Tomm70a, Top1, Top3a, Top3b, Top6bl, Topbp1, Topors, Tor1a, Tor1aip1, Tor1aip2, Tor1b, Tor2a, Tor4a, Tox, Tox2, Tox3, Tox4, Tpbg, Tpcn1, Tpd52, Tpd52l2, Tpgs1, Tpgs2, Tph2, Tpi1,
Tpk1, Tpm1, Tpm2, Tpm3, Tpm4, Tpmt, Tpp1, Tpp2, Tppp3, Tpr, Tpra1, Tprg1l, Tprkb, Tprn, Tpst2, Tpt1, Tpx2, Tra2a, Tra2b, Trabd, Traf2, Traf3, Traf4, Traf5, Traf7,
Trafd1, Trak2, Tram1, Tram2, Trap1, Trap1a, Trappc1, Trappc10, Trappc11, Trappc12, Trappc13, Trappc14, Trappc2b, Trappc2l, Trappc4, Trappc6a, Trappc8, Trappc9, Trdmt1, Trem2, Trex1, Trf, Triap1, Trib1, Trib2,
Trim11, Trim13, Trim2, Trim23, Trim24, Trim25, Trim26, Trim27, Trim3, Trim32, Trim35, Trim36, Trim37, Trim39, Trim41, Trim44, Trim45, Trim46, Trim47, Trim56, Trim59, Trim6, Trim67, Trim68, Trim69,
Trim71, Trim8, Trim9, Trio, Triobp, Trip10, Trip11, Trip12, Trip13, Trip4, Trir, Trit1, Trmo, Trmt1, Trmt10a, Trmt10c, Trmt11, Trmt112, Trmt13, Trmt1l, Trmt2a, Trmt44, Trmt5, Trmt6, Trmt61a,
Trmu, Trnau1ap, Trnp1, Trnt1, Troap, Trp53, Trp53bp2, Trp53i11, Trp53i13, Trp53inp1, Trp53inp2, Trp53rka, Trpc1, Trpm1, Trpm2, Trpm7, Trpm8, Trrap, Trub1, Trub2, Tsacc, Tsc2, Tsc22d1, Tsc22d2, Tsc22d3,
Tsc22d4, Tsen2, Tsen34, Tsen54, Tsfm, Tsg101, Tsga10, Tsku, Tsn, Tsnax, Tsnaxip1, Tspan13, Tspan14, Tspan15, Tspan17, Tspan2, Tspan31, Tspan33, Tspan4, Tspan9, Tspyl1, Tsr3, Tssc4, Tssk3, Tssk6,
Tst, Tstd2, Ttbk2, Ttc1, Ttc13, Ttc14, Ttc16, Ttc17, Ttc19, Ttc21b, Ttc27, Ttc28, Ttc3, Ttc32, Ttc33, Ttc38, Ttc39d, Ttc4, Ttc41, Ttc7, Ttc9, Ttc9c, Ttf1, Ttf2, Tti1,
Tti2, Ttk, Ttl, Ttll1, Ttll11, Ttll12, Ttll13, Ttll4, Ttll5, Ttll7, Ttpal, Ttyh2, Ttyh3, Tuba1b, Tuba1c, Tubb2a, Tubb2b, Tubb4b, Tubb5, Tubb6, Tubd1, Tube1, Tubg1, Tubg2, Tubgcp2,
Tubgcp3, Tubgcp4, Tubgcp5, Tubgcp6, Tufm, Tuft1, Tulp2, Tulp3, Tulp4, Tunar, Tusc1, Tusc2, Tut1, Tut7, Tvp23a, Tvp23b, Twf1, Twf2, Twnk, Twsg1, Txlna, Txlng, Txn1, Txn2, Txndc11,
Txndc12, Txndc15, Txndc16, Txndc17, Txndc5, Txndc9, Txnip, Txnl1, Txnl4a, Txnl4b, Txnrd1, Txnrd3, Tyro3, Tysnd1, Tyw1, Tyw2, Tyw3, Tyw5, Tzmp1, U2af1, U2af1l4, U2af2, U2surp, Uaca, Uap1,
Uap1l1, Uba2, Uba3, Uba5, Uba52, Uba6, Ubac1, Ubac2, Ubald1, Ubald2, Ubap1, Ubap2, Ubap2l, Ubb, Ubc, Ube2b, Ube2c, Ube2d1, Ube2d2a, Ube2d3, Ube2e1, Ube2e2, Ube2e3, Ube2f, Ube2g1,
Ube2g2, Ube2h, Ube2i, Ube2j1, Ube2j2, Ube2k, Ube2m, Ube2n, Ube2o, Ube2q1, Ube2q2, Ube2r2, Ube2s, Ube2t, Ube2v1, Ube2v2, Ube2w, Ube2z, Ube3a, Ube3b, Ube3c, Ube4a, Ube4b, Ubl3, Ubl5,
Ubl7, Ublcp1, Ubn1, Ubn2, Ubox5, Ubp1, Ubqln1, Ubqln2, Ubqln4, Ubr1, Ubr2, Ubr3, Ubr4, Ubr5, Ubr7, Ubtd1, Ubxn1, Ubxn2a, Ubxn4, Ubxn6, Ubxn7, Ubxn8, Uchl3, Uchl5, Uck1,
Ucp2, Uevld, Ufd1, Ufl1, Ufm1, Ufsp1, Ufsp2, Ugcg, Ugdh, Uggt1, Uggt2, Ugp2, Ugt8a, Uhmk1, Uhrf1, Uhrf2, Uimc1, Ulk1, Ulk2, Ulk3, Ulk4, Umad1, Unc13a, Unc13d, Unc45a,
Unc50, Unc5a, Unc5b, Unc5d, Unc80, Unc93b1, Uncx, Unk, Unkl, Upf1, Upf2, Upf3b, Uqcc1, Uqcc2, Uqcc3, Uqcc4, Uqcc5, Uqcc6, Uqcr11, Uqcrc1, Uqcrc2, Uqcrfs1, Uqcrh, Uqcrq, Urb1,
Urb2, Urgcp, Uri1, Urm1, Urod, Uros, Usb1, Use1, Usf1, Usf2, Usf3, Uso1, Usp1, Usp10, Usp12, Usp13, Usp15, Usp16, Usp19, Usp2, Usp20, Usp21, Usp22, Usp24, Usp25,
Usp27x, Usp28, Usp3, Usp30, Usp31, Usp32, Usp33, Usp35, Usp36, Usp37, Usp38, Usp39, Usp4, Usp40, Usp42, Usp43, Usp45, Usp46, Usp47, Usp48, Usp53, Usp6nl, Usp8, Usp9x, Uspl1,
Utf1, Utp11, Utp14a, Utp14b, Utp15, Utp18, Utp20, Utp23, Utp25, Utp3, Utp4, Utp6, Uvrag, Uvssa, Uxs1, Uxt, Vac14, Vamp1, Vamp2, Vamp3, Vamp4, Vamp5, Vangl1, Vangl2, Vapa,
Vapb, Vars1, Vars2, Vash2, Vasp, Vat1, Vav3, Vcf1, Vcp, Vcpip1, Vcpkmt, Vdac1, Vdac2, Vdac3, Vdr, Vegfa, Vegfb, Vezf1, Vezt, Vgf, Vgll3, Vgll4, Vhl, Vill, Vim,
Vipas39, Virma, Vkorc1, Vkorc1l1, Vma12, Vma21, Vma22, Vmac, Vmn1r4, Vmp1, Vopp1, Vpreb1a, Vps11, Vps13a, Vps13b, Vps13c, Vps13d, Vps16, Vps18, Vps25, Vps26a, Vps26b, Vps26c, Vps28, Vps29,
Vps33a, Vps33b, Vps35l, Vps36, Vps37a, Vps37b, Vps37c, Vps37d, Vps39, Vps45, Vps4a, Vps4b, Vps50, Vps51, Vps52, Vps53, Vps72, Vps8, Vps9d1, Vrk1, Vrk3, Vsig10, Vsir, Vsnl1, Vta1,
Vti1a, Vti1b, Vwa5a, Vwa8, Wac, Wapl, Wars1, Wars2, Wasf1, Wasf2, Washc1, Washc2, Washc4, Washc5, Wasl, Wbp1, Wbp11, Wbp1l, Wbp2, Wbp2nl, Wbp4, Wdfy1, Wdfy2, Wdfy3, Wdhd1,
Wdpcp, Wdr1, Wdr11, Wdr12, Wdr18, Wdr19, Wdr25, Wdr26, Wdr3, Wdr31, Wdr33, Wdr35, Wdr36, Wdr37, Wdr38, Wdr4, Wdr41, Wdr43, Wdr44, Wdr45, Wdr45b, Wdr46, Wdr47, Wdr48, Wdr5,
Wdr53, Wdr55, Wdr59, Wdr5b, Wdr62, Wdr7, Wdr70, Wdr73, Wdr74, Wdr75, Wdr76, Wdr77, Wdr81, Wdr82, Wdr83, Wdr83os, Wdr89, Wdr90, Wdr91, Wdr93, Wdsub1, Wdtc1, Wee1, Wfdc3, Wfs1,
Whr1, Whrn, Wif1, Wipf2, Wipi1, Wipi2, Wiz, Wnk1, Wnk4, Wnt4, Wnt6, Wnt7a, Wnt7b, Wnt8a, Wrap53, Wrap73, Wrn, Wrnip1, Wsb1, Wsb2, Wtap, Wtip, Wwc2, Wwox, Wwp1,
Wwp2, Xab2, Xbp1, Xdh, Xiap, Xk, Xkr5, Xkr6, Xkr8, Xndc1, Xntrpc, Xpa, Xpc, Xpnpep1, Xpnpep3, Xpo1, Xpo4, Xpo5, Xpo6, Xpo7, Xpot, Xrcc1, Xrcc2, Xrcc4, Xrcc5,
Xrcc6, Xrn1, Xrn2, Xrra1, Xtbd1, Xxylt1, Xylt2, Yae1d1, Yap1, Yars1, Yars2, Ybx1, Ybx2, Ybx3, Yeats2, Yeats4, Yif1a, Yif1b, Yipf2, Yipf4, Yipf5, Yipf6, Yjefn3, Yju2, Yju2b,
Ykt6, Ylpm1, Yme1l1, Ypel1, Ypel2, Ypel5, Yrdc, Ythdc1, Ythdf1, Ythdf2, Ythdf3, Ywhab, Ywhae, Ywhag, Ywhah, Ywhaq, Ywhaz, Yy1, Zap70, Zbed4, Zbed6, Zbtb1, Zbtb10, Zbtb11, Zbtb12,
Zbtb14, Zbtb17, Zbtb18, Zbtb21, Zbtb22, Zbtb24, Zbtb25, Zbtb26, Zbtb3, Zbtb34, Zbtb35, Zbtb37, Zbtb38, Zbtb4, Zbtb40, Zbtb41, Zbtb42, Zbtb43, Zbtb44, Zbtb45, Zbtb48, Zbtb49, Zbtb5, Zbtb6, Zbtb7a,
Zbtb7b, Zbtb8os, Zbtb9, Zc2hc1a, Zc2hc1c, Zc3h10, Zc3h11a, Zc3h12a, Zc3h13, Zc3h14, Zc3h15, Zc3h18, Zc3h3, Zc3h4, Zc3h6, Zc3h7a, Zc3h8, Zcchc17, Zcchc24, Zcchc4, Zcchc7, Zcchc8, Zcrb1, Zcwpw1, Zdbf2,
Zdhhc12, Zdhhc13, Zdhhc16, Zdhhc17, Zdhhc2, Zdhhc20, Zdhhc21, Zdhhc23, Zdhhc24, Zdhhc3, Zdhhc4, Zdhhc5, Zdhhc6, Zdhhc7, Zdhhc8, Zdhhc9, Zeb1, Zer1, Zfand2a, Zfand2b, Zfand3, Zfand4, Zfand5, Zfas1, Zfat,
Zfc3h1, Zfhx2, Zfhx3, Zfp1004, Zfp1005, Zfp1006, Zfp101, Zfp105, Zfp106, Zfp110, Zfp111, Zfp112, Zfp113, Zfp114, Zfp119a, Zfp12, Zfp120, Zfp141, Zfp142, Zfp143, Zfp146, Zfp148, Zfp157, Zfp160, Zfp169,
Zfp180, Zfp184, Zfp2, Zfp202, Zfp207, Zfp213, Zfp217, Zfp219, Zfp229, Zfp235, Zfp236, Zfp239, Zfp24, Zfp251, Zfp26, Zfp260, Zfp263, Zfp266, Zfp27, Zfp273, Zfp276, Zfp277, Zfp28, Zfp280d, Zfp281,
Zfp287, Zfp292, Zfp296, Zfp3, Zfp30, Zfp318, Zfp319, Zfp322a, Zfp324, Zfp326, Zfp329, Zfp334, Zfp341, Zfp345, Zfp346, Zfp35, Zfp354b, Zfp36, Zfp362, Zfp367, Zfp369, Zfp36l1, Zfp36l2, Zfp382, Zfp383,
Zfp384, Zfp385b, Zfp386, Zfp395, Zfp397, Zfp398, Zfp407, Zfp408, Zfp41, Zfp410, Zfp414, Zfp420, Zfp422, Zfp423, Zfp426, Zfp428, Zfp429, Zfp438, Zfp444, Zfp446, Zfp454, Zfp455, Zfp459, Zfp46, Zfp467,
Zfp472, Zfp473, Zfp493, Zfp503, Zfp51, Zfp511, Zfp512, Zfp513, Zfp516, Zfp518a, Zfp518b, Zfp523, Zfp524, Zfp526, Zfp532, Zfp536, Zfp54, Zfp553, Zfp558, Zfp560, Zfp563, Zfp566, Zfp568, Zfp57, Zfp579,
Zfp58, Zfp580, Zfp583, Zfp593, Zfp597, Zfp598, Zfp60, Zfp605, Zfp606, Zfp607b, Zfp608, Zfp609, Zfp617, Zfp62, Zfp622, Zfp623, Zfp628, Zfp629, Zfp637, Zfp638, Zfp639, Zfp64, Zfp644, Zfp646, Zfp65,
Zfp652, Zfp653, Zfp655, Zfp658, Zfp661, Zfp664, Zfp667, Zfp668, Zfp672, Zfp677, Zfp68, Zfp687, Zfp688, Zfp692, Zfp696, Zfp7, Zfp703, Zfp706, Zfp707, Zfp708, Zfp709, Zfp710, Zfp712, Zfp715, Zfp719,
Zfp729b, Zfp738, Zfp740, Zfp747, Zfp747l1, Zfp748, Zfp760, Zfp763, Zfp764, Zfp764l1, Zfp768, Zfp770, Zfp771, Zfp777, Zfp784, Zfp787, Zfp788, Zfp791, Zfp799, Zfp800, Zfp819, Zfp82, Zfp821, Zfp825, Zfp830,
Zfp839, Zfp84, Zfp846, Zfp850, Zfp865, Zfp866, Zfp867, Zfp868, Zfp87, Zfp871, Zfp879, Zfp882, Zfp9, Zfp90, Zfp91, Zfp933, Zfp935, Zfp936, Zfp94, Zfp940, Zfp946, Zfp948, Zfp950, Zfp953, Zfp956,
Zfp958, Zfp959, Zfp961, Zfp974, Zfp975, Zfpl1, Zfpm1, Zfr, Zfr2, Zfx, Zfyve1, Zfyve16, Zfyve19, Zfyve26, Zfyve27, Zfyve28, Zfyve9, Zgpat, Zgrf1, Zhx1, Zhx2, Zhx3, Zic1, Zic3, Zkscan1,
Zkscan14, Zkscan16, Zkscan17, Zkscan2, Zkscan3, Zkscan5, Zkscan6, Zkscan8, Zmat2, Zmat3, Zmiz1, Zmiz2, Zmpste24, Zmym1, Zmym4, Zmym6, Zmynd10, Zmynd12, Zmynd15, Zmynd19, Zmynd8, Znfx1, Zng1, Znhit1, Znhit2,
Znhit3, Znhit6, Znrd2, Znrf1, Znrf2, Znrf3, Zpbp2, Zpr1, Zranb1, Zranb2, Zranb3, Zrsr2, Zrsr2-ps1, Zscan12, Zscan2, Zscan20, Zscan21, Zscan22, Zscan25, Zscan29, Zswim1, Zswim3, Zswim4, Zswim6, Zswim7,
Zswim8, Zswim9, Zup1, Zw10, Zwint, Zxdc, Zyg11b, Zyx, Zzef1, Zzz3

Transcription factor: Magi1 (membrane associated guanylate kinase, WW and PDZ domain containing 1)
